Transcription factor: NFIA (nuclear factor I A)
Species: Homo sapiens
Database: ChEA3 tissue library, retina
Content: genes co-expressed with the factor in samples of this tissue

Co-expressed genes (300):
ZBTB20, PLXDC2, RSPH3, KIAA0825, VCPIP1, DGKB, GRM5, GRM7, PER2, HLA-DPB1, MAGI2, SYNE1, SMARCA2, CTXND1, GCC2, ARHGAP26, PHC3, REPS2, MXD1, MYO5B, RNF180, CACNA1D, TAOK3, BRD10, TMT1A,
ZNF483, PDZRN4, PRDM5, CD74, TNR, TRAPPC12, PRKN, VPS13D, LNPEP, WSCD2, FLACC1, PPARGC1B, ZC3H6, PLEKHA3, NEGR1, RP11-515E23.1, NEDD9, LRRK2, BBS5, SLC6A11, RGPD5, SLC7A14, PDE7B, HLA-DRA, GABRB2,
HEPACAM, CTTNBP2, GPR155, REV3L, ANKS1B, PDE12, UNC80, SNX27, HS3ST1, NTRK2, KCNJ3, NFIB, ABI3BP, IGF1, PIWIL1, HIVEP1, C2CD2L, PREX2, PLEKHM3, SLC5A7, CLOCK, PDE8B, HYDIN, ZNF37A, C2CD2,
GPR75, GABRA1, GAD2, GALNT15, DNAH2, MX1, OTUD7B, CFAP65, TET2, LRRC4C, NEK10, FHIP1A, ATXN1, POMK, SERINC5, NEUROD2, CSMD1, ETFBKMT, ATE1, DDX60L, APLF, SAMD12, DNAJC16, CACNA1C, CHRNA2,
SLC13A5, SPTBN4, A2M, MBD5, KCNH5, CCDC148, MS4A15, GAN, KCNJ9, MTPAP, PCSK1, SYNE3, CYBB, ZNF804B, RAPGEF2, FUT3, GRID2, BTBD9, PLA2G4C, MED12L, CDKL5, IFIT1, ZNF441, IGSF1, SLC35F4,
NAPG, C1QC, RFFL, SIK2, LYST, VIPR1, PKD1L1, CSF2RB, DAO, ASH1L, ELK4, MCF2L2, RNFT2, PPM1K, PLEKHD1, UBXN2A, BCO2, USF3, CNTNAP5, SORL1, SCD5, SLC15A2, ANKRD34C, SPARCL1, ZBTB43,
SNTG1, PCDHGA8, GRID1, NCOA7, SCRG1, INSL6, PIK3AP1, SCN2B, ADARB2, ACYP2, FGF1, KCNB1, MEGF11, NTM, RP11-481A20.10, PLEKHA5, CACNA1I, PLCL1, RP11-368M16.6, TYROBP, NYAP2, RP11-379K17.9, KRT40, CPA6, CABP1,
ALDH2, KASH5, RP11-216M21.1, SUGT1, FYCO1, CD47, GPR37L1, MPP7, RASSF6, FRY, SDCCAG8, LRRC38, EPN3, ALDH1L1, SLITRK3, FGD4, EVA1C, ZNF365, RP11-629F19.1, ARHGAP30, CCDC186, FLT1, IHO1, ABCA8, RSAD2,
PGM5P2, KHDRBS2, CNNM2, ATP11A, SLC60A1, NRXN3, AKNA, RNF152, HECW1, FGGY, GRM1, AOPEP, ZNF385B, UEVLD, MBNL2, HOPX, PRELP, DAPP1, PSG6, ASB2, AGT, RYR2, PMCHL1, SYNE2, RNF144B,
ARHGEF12, UBE2D4, SLC15A3, SAMD15, AC006509.7, ACAP1, AJAP1, MID2, IFT38, LRRTM4, DNAI4, CASZ1, GXYLT1P4, RP11-480I12.9, ARHGEF9, CASQ1, RP11-755J8.1, PON3, NR3C2, NOX4, GJA4, GCM1, IRAK1BP1, ATP6V0D2, RGPD8,
JAK2, BLTP1, TMEM220, NPM1P40, BCLAF3, LRTOMT, ITGAM, MMAA, NCOA1, VPS13B, CCDC40, RFTN2, UNC79, C1orf146, FAM194C, FCGR1A, ITGB2, TACR3, ZNF835, GLDN, ZYG11B, NTRK3, KCNE1, GLRA3, RGS9,
LRRC57, FAM151B, AKAP11, SPRY1, SAMD8, MCTP2, VSTM4, EFCAB6, UST, TASL, GIMAP1, COG6, ANKRD44, ARHGAP5, AAK1, ZNF525, DGKG, OR5P2, CASTOR2, LL0XNC01-16G2.1, KCNJ2, SLC24A2, TACR1, CREBRF, FGF23
